LINC02265
Homo sapiens, Enrichr library lncHUB lncRNA Co-Expression

Set type: genes whose expression correlates most with the named gene across public RNA-seq samples
Resource: https://amp.pharm.mssm.edu/lnchub/

Genes (100):
- AKAP14 (A-kinase anchoring protein 14)
- ANKRD66 (ankyrin repeat domain 66)
- APOBEC4 (apolipoprotein B mRNA editing enzyme catalytic polypeptide like 4)
- ARMC3 (armadillo repeat containing 3)
- C11orf16 (chromosome 11 open reading frame 16)
- C11orf97 (chromosome 11 open reading frame 97)
- C1orf87 (chromosome 1 open reading frame 87)
- C6orf118 (chromosome 6 open reading frame 118)
- CABCOCO1 (ciliary associated calcium binding coiled-coil 1)
- CAPSL (calcyphosine like)
- CATSPERD (catsper channel auxiliary subunit delta)
- CCDC17 (coiled-coil domain containing 17)
- CCDC33 (coiled-coil domain containing 33)
- CDHR3 (cadherin related family member 3)
- CDHR4 (cadherin related family member 4)
- CFAP100 (cilia and flagella associated protein 100)
- CFAP107 (cilia and flagella associated protein 107)
- CFAP126 (cilia and flagella associated protein 126)
- CFAP141 (cilia and flagella associated protein 141)
- CFAP144 (cilia and flagella associated protein 144)
- CFAP161 (cilia and flagella associated protein 161)
- CFAP184 (cilia and flagella associated protein 184)
- CFAP206 (cilia and flagella associated protein 206)
- CFAP210 (cilia and flagella associated protein 210)
- CFAP276 (cilia and flagella associated protein 276)
- CFAP299 (cilia and flagella associated protein 299)
- CFAP43 (cilia and flagella associated protein 43)
- CFAP45 (cilia and flagella associated protein 45)
- CFAP52 (cilia and flagella associated protein 52)
- CFAP53 (cilia and flagella associated protein 53)
- CFAP57 (cilia and flagella associated protein 57)
- CFAP65 (cilia and flagella associated protein 65)
- CFAP77 (cilia and flagella associated protein 77)
- CFAP90 (cilia and flagella associated protein 90)
- CFAP97D2 (CFAP97 domain containing 2)
- CIBAR2 (CBY1 interacting BAR domain containing 2)
- CIMAP3 (ciliary microtubule associated protein 3)
- CIMIP1 (ciliary microtubule inner protein 1)
- CIMIP6 (ciliary microtubule inner protein 6)
- CLXN (calaxin)
- CROCC2 (ciliary rootlet coiled-coil, rootletin family member 2)
- DCDC2B (doublecortin domain containing 2B)
- DNAAF1 (dynein axonemal assembly factor 1)
- DNAAF3 (dynein axonemal assembly factor 3)
- DNAAF6 (dynein axonemal assembly factor 6)
- DNAAF8 (dynein axonemal assembly factor 8)
- DNAH12 (dynein axonemal heavy chain 12)
- DNAI1 (dynein axonemal intermediate chain 1)
- DNAI2 (dynein axonemal intermediate chain 2)
- DRC1 (dynein regulatory complex subunit 1)
- DRC2 (dynein regulatory complex subunit 2)
- DTHD1 (death domain containing 1)
- DYDC1 (DPY30 domain containing 1)
- DYDC2 (DPY30 domain containing 2)
- DYNLRB2 (dynein light chain roadblock-type 2)
- EFHB (EF-hand domain family member B)
- ENKUR (enkurin, TRPC channel interacting protein)
- FAM216B (family with sequence similarity 216 member B)
- FAM81B (family with sequence similarity 81 member B)
- FOXJ1 (forkhead box J1)
- GAS2L2 (growth arrest specific 2 like 2)
- HOATZ (HOATZ cilia and flagella associated protein)
- LDLRAD1 (low density lipoprotein receptor class A domain containing 1)
- LRRC10B (leucine rich repeat containing 10B)
- LRRC18 (leucine rich repeat containing 18)
- LRRC23 (leucine rich repeat containing 23)
- LRRC43 (leucine rich repeat containing 43)
- LRRC46 (leucine rich repeat containing 46)
- LRRC71 (leucine rich repeat containing 71)
- LRRC74B (leucine rich repeat containing 74B)
- MAP3K19 (mitogen-activated protein kinase kinase kinase 19)
- MBD3L1 (methyl-CpG binding domain protein 3 like 1)
- MORN5 (MORN repeat containing 5)
- NME9 (NME/NM23 family member 9)
- ODAD1 (outer dynein arm docking complex subunit 1)
- ODAD4 (outer dynein arm docking complex subunit 4)
- PIERCE1 (piercer of microtubule wall 1)
- PPIL6 (peptidylprolyl isomerase like 6)
- RIBC1 (RIB43A domain with coiled-coils 1)
- ROPN1L (rhophilin associated tail protein 1 like)
- RSPH1 (radial spoke head component 1)
- RSPH4A (radial spoke head component 4A)
- SAXO2 (stabilizer of axonemal microtubules 2)
- SAXO4 (stabilizer of axonemal microtubules 4)
- SNTN (sentan, cilia apical structure protein)
- SPA17 (sperm autoantigenic protein 17)
- SPEF1 (sperm flagellar and cilia associated 1)
- SPMIP6 (sperm microtubule inner protein 6)
- STOML3 (stomatin like 3)
- TEKT1 (tektin 1)
- TEKT2 (tektin 2)
- TMEM212 (transmembrane protein 212)
- TOGARAM2 (TOG array regulator of axonemal microtubules 2)
- TPPP3 (tubulin polymerization promoting protein family member 3)
- TTC16 (tetratricopeptide repeat domain 16)
- TUBA4B (tubulin alpha 4b)
- VWA3B (von Willebrand factor A domain containing 3B)
- WDR38 (WD repeat domain 38)
- ZBBX (zinc finger B-box domain containing)
- ZMYND10 (zinc finger MYND-type containing 10)
